microRNA set: cardiolipin metabolic process (GO:0032048)
Species: Rattus norvegicus
Database: miEAA, GO Annotations indirect mature

microRNAs (1):
rno-miR-132-3p
